VWA2
Homo sapiens, miEAA, miRTarBase mature

microRNAs (7):
hsa-miR-4690-3p, hsa-miR-361-3p, hsa-miR-6887-3p, hsa-miR-5685, hsa-miR-6769a-3p, hsa-miR-512-5p, hsa-miR-4749-3p
